congenital disorder of glycosylation Iu
Rattus norvegicus, Alliance of Genome Resources disease annotations

A congenital disorder of glycosylation I that is characterized by respiratory distress and severe hypotonia at birth, severe global developmental delay, early-onset intractable seizures, myopathic fascies with craniofacial dysmorphism (trigonocephaly/progressive microcephaly, low anterior hairline, arched eyebrows, hypotelorism, strabismus, small nose, prominent philtrum, thin upper lip, high-arched palate, micrognathia, malocclusion), severe, congenital flexion joint contractures and elevated serum creatine kinase levels and has material basis in homozygous or compound heterozygous mutation in the DPM2 gene on chromosome 9q34.

Identifier: DOID:0080571
Synonyms: CDG1U; CDG IU; CDGIU; congenital disorder of glycosylation 1u; congenital disorder of glycosylation type 1U; congenital disorder of glycosylation, type Iu
Parent terms: is a congenital disorder of glycosylation type I; is a autosomal recessive disease
Evidence codes: IEA electronic annotation

Associated genes (1):
- Dpm2 (dolichyl-phosphate mannosyltransferase subunit 2, regulatory): implicated via orthology, IEA based on DPM2 (Hsa)
